# resistance to chemicals: decreased (fumonisin B1)

Organism: Candida albicans SC5314
Source: Candida Genome Database phenotype annotations

Genes whose perturbation gives this phenotype (1):
- RTA2 (phospholipid-translocating ATPase): null, homozygous diploid, classical genetics, fumonisin B1 increases sphingolipid long chain base accumulation in wild type PMID:19002381

Parent terms: is a resistance to chemicals: decreased
